Organism: Homo sapiens
Source: Harmonizome dataset HMDB Metabolites of Enzymes
Set type: metabolite
Association: protein-metabolite associations by manual literature curation
Measurement: association by literature curation

Genes (34):
CPT1A, LIPA, SLC27A1, APOA4, LIPE, APOB, CPT2, APOA5, APOC3, DGAT2, PNPLA4, CPT1B, CEL, PNPLA3, LPL, CES1, MTTP, APOA1, LIPG, MOGAT2, MGLL, PNLIP, PNLIPRP1, LIPF, CD36,
CETP, LIPC, PNLIPRP2, DGAT1, MOGAT1, P4HB, PLB1, MOGAT3, APOE

Set: TG(15:0/18:3(9Z,12Z,15Z)/o-18:0)
Link: http://www.hmdb.ca/metabolites/HMDB43655
